# Ivermectin

Organism: Homo sapiens
Source: Harmonizome dataset CTD Gene-Chemical Interactions
Set type: chemical
Association: gene-chemical associations by manual literature curation
Measurement: association by literature curation

A mixture consisting of >= 90% 22,23-dihydroavermectin B1a (R = Me) and <= 10% 22,23-dihydroavermectin B1b (R = H). A semi-synthetic derivative of abamectin, it is used as a broad-spectrum antiparasite medication, particularly against worms (except tapeworms), although it is also effective against most mites and some lice. (Chemical Entities of Biological Interest Ontology, CHEBI_6078)

Genes (19):
- CYP2C9 (cytochrome P450 family 2 subfamily C member 9)
- ABCB1 (ATP binding cassette subfamily B member 1)
- MAPK3 (mitogen-activated protein kinase 3)
- CYP1B1 (cytochrome P450 family 1 subfamily B member 1)
- CYP2E1 (cytochrome P450 family 2 subfamily E member 1)
- CCL3 (C-C motif chemokine ligand 3)
- NQO1 (NAD(P)H quinone dehydrogenase 1)
- CYP3A4 (cytochrome P450 family 3 subfamily A member 4)
- CRP (C-reactive protein)
- MAPK8 (mitogen-activated protein kinase 8)
- IL1A (interleukin 1 alpha)
- P2RX4 (purinergic receptor P2X 4)
- CYP1A1 (cytochrome P450 family 1 subfamily A member 1)
- PTGS2 (prostaglandin-endoperoxide synthase 2)
- CXCL8 (C-X-C motif chemokine ligand 8)
- IL10 (interleukin 10)
- MAPK1 (mitogen-activated protein kinase 1)
- CYP2D6 (cytochrome P450 family 2 subfamily D member 6 (gene/pseudogene))
- NOS2 (nitric oxide synthase 2)

Link: http://ctdbase.org/detail.go?type=chem&acc=D007559
